inactivation of X chromosome by genomic imprinting (GO:0060819)
Mus musculus, miEAA, GO Annotations indirect mature

microRNAs (2):
- mmu-miR-15a-5p
- mmu-let-7b-5p
